Organism: Caenorhabditis elegans
Source: Alliance of Genome Resources curated wild-type expression

Genes expressed here (2):
- fozi-1 (Formin-homology and zinc finger domains protein 1): (Nematoda Life Stage, immunohistochemistry) PMID:17138663
- hlh-8 (Twist-related protein): (Nematoda Life Stage, immunohistochemistry) PMID:9716413; (Nematoda Life Stage, in situ reporter) PMID:9716413

Structure: M.dlap
Post-embryonic cell of pedigree M.dlap.
Identifier: WBbt:0007164
Parent terms: is a post-embryonic cell; is a body wall muscle cell from M lineage; is a DLL muscle
